Organism: Danio rerio
Source: ZFIN single-gene phenotypes, by affected structure or process
Aspect: zebrafish anatomy

Genes whose perturbation gives this phenotype (14):
- rab5c (RAB5C, member RAS oncogene family): (decreased amount) s843Tg; s940Tg + MO1-rab5c ZDB-PUB-210514-9; (decreased distribution) s843Tg; s940Tg + MO1-rab5c ZDB-PUB-210514-9; (filopodium decreased length) mu240Tg + MO1-rab5c ZDB-PUB-210514-9
- amot (angiomotin): (filopodium decreased amount) y1Tg + MO1-amot ZDB-PUB-070820-14; (filopodium decreased amount) y1Tg + MO2-amot ZDB-PUB-070820-14
- aplnrb (apelin receptor b): (filopodium decreased length) WT + MO1-aplnrb ZDB-PUB-201002-107
- thsd7aa (thrombospondin, type I, domain containing 7Aa): (cell projection morphology) y1Tg + MO2-thsd7aa ZDB-PUB-160804-9
- tmem33 (transmembrane protein 33): (regulation of store-operated calcium channel activity decreased occurrence) sh392Tg; ubs3Tg + MO1-tmem33 + MO2-tmem33 ZDB-PUB-190215-8; (calcium-mediated signaling decreased occurrence) sh392Tg; ubs3Tg + MO1-tmem33 + MO2-tmem33 ZDB-PUB-190215-8; (regulation of cytosolic calcium ion concentration decreased occurrence) sh392Tg; ubs3Tg + MO1-tmem33 + MO2-tmem33 ZDB-PUB-190215-8; 3 more
- tm4sf1 (transmembrane 4 L six family member 1): (angioblast cell migration decreased linear velocity) tm4sf18<umc201/umc201> ZDB-PUB-190613-12
- uxt (ubiquitously-expressed, prefoldin-like chaperone): (blood vessel endothelial cell migration decreased rate) y7Tg + MO2-uxt ZDB-PUB-150127-13
- nostrin (nitric oxide synthase trafficking): (filopodium decreased length) s843Tg/+ + MO2-nostrin ZDB-PUB-120706-13
- yjefn3 (YjeF N-terminal domain containing 3): (membrane raft distribution disrupted) s896Tg + MO1-yjefn3 ZDB-PUB-130708-22
- mir-ntu1: (filopodium decreased length) y1Tg + MO1-mir-ntu1 ZDB-PUB-190119-2; (endothelial cell proliferation decreased occurrence) s843Tg + MO1-mir-ntu1 ZDB-PUB-190119-2; (filopodium decreased amount) y1Tg + MO1-mir-ntu1 ZDB-PUB-190119-2
- dll4 (delta like canonical Notch ligand 4): (spatial pattern) ncv31Tg; ubs4Tg; zf415Tg + MO3-dll4 ZDB-PUB-151121-2
- egfl6 (EGF like domain multiple 6): (cell migration involved in sprouting angiogenesis decreased rate) egfl6<zf774/zf774>; y7Tg ZDB-PUB-161027-4; (cell division decreased occurrence) egfl6<zf774/zf774>; y7Tg ZDB-PUB-161027-4; (filopodium decreased amount) egfl6<zf774/zf774>; s843Tg ZDB-PUB-161027-4
- plekhg5a (pleckstrin homology domain containing, family G (with RhoGef domain) member 5a): (circular) zf528Tg + MO1-plekhg5a ZDB-PUB-080902-29; (filopodium absent) zf528Tg + MO1-plekhg5a ZDB-PUB-080902-29
- kdrl (kinase insert domain receptor like): (spatial pattern) ncv31Tg; ubs4Tg; zf415Tg + MO4-kdrl ZDB-PUB-151121-2

Phenotype: endothelial tip cell
A specialized endothelial cell that senses extracellular signals and guides the directed growth of blood vessels.
Identifier: ZFA:0009303
Synonyms: endothelial tip cells
Parent terms: is a blood vessel endothelial cell
